Relations of Homo sapiens KCNJ12 in curated interaction databases, through Pathway Commons

KCNJ12 interacts with ABLIM1 (BioGRID/HPRD) [PMID 15024025]; APBA1 (BioGRID/HPRD) [PMID 14960569, 15024025]; ATF2 (BIND) [PMID 15546613]; BCL6 (BIND) [PMID 15531890, 15577913]; CASK (BioGRID/HPRD) [PMID 14960569, 15024025]; CAV3 (BioGRID) [PMID 29326130]; CTNNB1 (BIND) [PMID 15304487]; DLG1 (IntAct/BioGRID/HPRD) [PMID 11181181, 14960569, 15024025, 24550280]; DLG2 (BioGRID/HPRD) [PMID 15024025]; DLG3 (BioGRID/HPRD) [PMID 15024025]; DLG4 (BioGRID/HPRD) [PMID 14960569, 15024025]; DMD (BioGRID/HPRD) [PMID 15024025]; DTNA (BioGRID/HPRD) [PMID 15024025]; E2F1 (BIND) [PMID 10766737, 11799066, 11799067]; E2F2 (BIND) [PMID 10766737]; E2F3 (BIND) [PMID 10766737]; E2F4 (BIND) [PMID 10766737, 11799066, 11799067, 15525513, 15782160]; EMD (IntAct/BioGRID) [PMID 32296183]; ESR1 (BIND) [PMID 15304487]; ETS2 (BIND) [PMID 12637547]; HNF4A (BIND) [PMID 14988562]; JUN (BIND) [PMID 15546613]; KCNJ10 (BioGRID) [PMID 33961781]; KCNMB3 (BioGRID) [PMID 33961781]; LIN7A (BioGRID/HPRD) [PMID 14960569, 15024025].
KCNJ12 interacts with LIN7B (BioGRID) [PMID 14960569, 15024025]; LIN7C (BioGRID/HPRD) [PMID 14960569, 15024025]; MBD2 (BIND) [PMID 14633992]; NCOA3 (BIND) [PMID 15788656]; NCOR1 (BIND) [PMID 15531890, 15788656]; NCOR2 (BIND) [PMID 15531890]; PALS2 (BioGRID) [PMID 15024025]; PRKACA (HPRD) [PMID 11181181]; RAC1 (BioGRID) [PMID 31871319]; RAC2 (BioGRID) [PMID 31871319]; RAC3 (BioGRID) [PMID 31871319]; RBL2 (BIND) [PMID 10766737, 15525513, 15861133]; RHOA (BioGRID) [PMID 31871319]; RHOG (BioGRID) [PMID 31871319]; RHOJ (BioGRID) [PMID 31871319]; SCRIB (IntAct) [PMID 24550280, 29144123, 30126976]; SNTA1 (BioGRID/HPRD) [PMID 15024025]; SNTB1 (BioGRID/HPRD) [PMID 15024025]; SNTB2 (BioGRID/HPRD) [PMID 15024025]; SRC (BIND) [PMID 15788656]; TAF1 (BIND) [PMID 15988478]; TOM1L1 (HPRD) [PMID 14960569].